response to hydroperoxide (GO:0033194)
Mus musculus, miEAA, GO Annotations indirect mature

microRNAs (8):
mmu-miR-186-5p, mmu-miR-19b-3p, mmu-miR-24-3p, mmu-miR-301b-3p, mmu-miR-375-3p, mmu-miR-425-5p, mmu-miR-741-3p, mmu-miR-7a-5p
